FZD8 (Homo sapiens): relations recorded in MSigDB transcription factor motif sets

FZD8 has its expression controlled by POU1F1; POU2F1; SP1; TBP; YY1.